# Acss2 (acyl-CoA synthetase short-chain family member 2) (part 2 of 2)

Organism: Mus musculus
Source: TFLink, small- and large-scale evidence

Targets, continued:
Uchl1, Atp2c1, Tmem237, Tmem51, Aifm1, C1qbp, F2r, Cep131, Arpc4, Jazf1, Ccdc34, Scrt1, Asphd1, Pdhx, Neurl1a, Abcb10, Tom1, Nup93, Dapl1, Tada3, Dzip3, Ptges3l, Fbh1, Mast1, Tcp11l1,
Epc2, Mrpl58, Secisbp2l, Gsk3b, Or1i2, Sdcbp, Rhof, Inka1, Bbip1, Heatr5b, Sptb, Dpy19l1, Gorasp2, Zfp322a, Plekho1, Fkbp5, Nop56, Spred1, Nubp1, Tmem240, Vti1b, Slc6a21, Exosc4, Hook3, Glis3,
Hsf4, Dhx8, Eng, Mios, Ssbp4, Fnbp1l, Letmd1, Tmtc4, Grip1, Atpaf2, Timmdc1, Cbfb, Ephb6, Tafa5, Ints10, Fzd4, Cetn4, Nde1, Itgb1, Rgs3, Nr6a1, Sdk1, Crocc, Desi2, Patl1,
Casz1, Cox5b, Rwdd3, Zbtb22, Ndrg4, Mxd1, Msh5, Aagab, Man1b1, Ybey, Etv5, Acvr1, Oaz2, Mtres1, Zbtb44, Ahnak2, Ppia, Mrps6, Wdr89, Ube2n, Proser1, Pwwp2b, Dxo, Igsf8, Zfyve9,
Spsb1, Iah1, Nop2, Sgk1, Kxd1, P4ha3, Nucb2, Ccpg1, Smc5, Gatad2a, Pik3c2b, Zfp385a, Lasp1, Agl, Abr, Peds1, Eme2, St6galnac6, Nova1, Abca2, Sbf1, Inka2, Map3k10, Usp42, Macrod1,
Vps37c, Dusp1, Plod3, D930048N14Rik, Rassf8, Ikzf2, Arl1, Abhd18, Ptpa, Cers2, Dusp2, Gale, Gm5269, Tpst2, Flnc, Jpt2, Acbd3, Zfp646, Alg9, Rcor2, Tmem132b, Uhmk1, Zc3h4, Fbxo7, Ptbp3,
Plod1, Ddx39b, Epn2, Nav1, Sqle, Pop5, Pex10, Zcchc14, Tpmt, Osbpl5, Dennd1a, Uhrf1, Tspan5, Chst10, Coa5, Scn1b, Nek6, 9130213A22Rik, Faap20, Ago2, Ppp2r3d, Upf2, Cemip2, Ankrd16, Frmd4b,
Igsf11, Hdgf, Nipbl, Upp2, Rbpms, Fbxo21, Iqgap2, Otub1, Herpud2, Kras, Uqcc6, Tomm70a, Mtarc2, Mpv17l, Stox1, Rbak, Babam2, Egfl7, S100pbp, Pgm2, Eif4a2, Cbx1, Basp1, Csdc2, Ccnh,
Ss18, Cdk13, Arnt2, Hus1, Slfn14, Zfp511, Nova2, Cdc34, Myh10, Ccz1, Rcan1, Ankrd39, Atm, Mvb12b, Pbrm1, Yars2, Mettl23, Tgfbr3, Nt5c3b, Slc7a6, Pcsk4, Xylt2, Trpm8, Ablim1, Fbn2,
Tpr, Grid2, Paxbp1, Ubr4, Prdm15, Fbxw8, Marveld1, Matn2, Rcbtb1, Map7, Srp14, Bad, Cbln2, H2bl1, Ing5, Eif5a, Ep300, Chrdl2, Anapc16, Khdrbs3, Cep126, B3gat3, Evi5, Slc7a1, Ccdc136,
1810049J17Rik, Jarid2, Ciz1, Ahnak, Wdtc1, Sdk2, Poldip3, Srpk2, Ca2, St3gal4, Sp3, Ccar1, Ccnb1, Ncoa2, C2, Dkk3, Nfil3, Tmem132a, Flywch1, Unc50, Cep76, Skap1, Cep83, Gucd1, Uap1l1,
Dcp2, St8sia5, Iqsec1, Lmtk2, Dis3, Prune1, Mapk9, 4930519P11Rik, Naa25, Fscn1, Fbxl20, Sgsm3, Cblc, Ncoa1, Nab1, Cdkn2aip, Nptn, Kbtbd3, Aip, Enah, Spata31e2, Cd24a, Slc31a2, Septin8, Satb2,
Hcn1, Mrps16, Nalf1, Stk38, Rcn2, Rho, Gm42543, Efna3, Tiparp, Slc6a9, Tomm20l, Rhbdf2, Ca7, Tepsin, Creld2, Slc9a5, Lgi3, Ascc3, Mta1, Arhgdia, Mageb3, Eef1akmt3, Fhl4, Polg, Osbp,
Inca1, Setbp1, Fblim1, Ppm1b, Mtus1, Rnf170, Otud6b, Gnl3, Timm44, Ugt3a1, Dbp, Pradc1, Fbxo3, Csk, Wdr41, Oxld1, Cdon, Eeig1, Lancl2, Kpnb1, Ptma, Arv1, Ciart, Cdv3, Tspan3,
Psmd8, Whrn, Numbl, Gm10722, Senp5, Ddx18, Zfp397, Dcakd, Usp25, Cdc73, Rbm33, Gskip, Nol9, Lhx6, Atg9b, Lrrc24, Mia3, Ccdc138, Glmn, Duoxa2, Taf5l, Phip, Smim12, Lrrc27, Foxk1,
Pianp, Zbtb34, Fbxl16, Mrps33, Nos1ap, Vars1, Med10, Arfgef1, Csgalnact2, Vwa2, Map2k4, Ptpn9, Ints6, Creb1, Tfb2m, Tgfbr1, Galnt2, Apbb2, Tspan17, Usb1, Dennd1b, Snrpc, Washc4, Hnrnpa1, Vim,
Mettl25, Scaf1, Prtn3, Igfbp7, Isca2, Snapc2, Zer1, Zbtb4, Cisd2, Dcun1d3, Nmnat3, Vezt, Gab2, Cep55, Cpne2, Dusp10, Gcn1, Cdt1, Prrg4, Clec16a, Xpo7, Ppp2r5d, Bcl9, Kmt2b, Rsf1,
Calm2, Nup85, Frk, Carnmt1, Yipf2, Chtf8, Yrdc, Ism2, Cyld, Kpna2, Cyria, Ttyh2, Grm8, Hectd2, Pbx3, Etfdh, Usp1, Plcd1, Zfp619, Khdrbs2, Gm27029, Cadm4, Or12d17, Amer3, Uap1,
Slc20a2, Lrfn3, Brd3, Ccdc69, Trap1, Cox6c, Rnf14, Tnfaip8, Gnptab, Cd63, Gucy1a2, Vcl, Fam219a, Phlpp2, Dgkz, Idh1, Sptssa, Stx1a, Rere, Rnf169, Tpm4, Atg12, Ppp1r15b, Pigs, Rnf103,
Diras2, Mrtfa, Naxd, Ppp1r14b, Gabpb1, St6galnac2, Ppat, Zfp362, Snx13, Abhd17b, Rhog, Pde8b, Trim44, Tut4, Sp1, Emc8, Disp2, Tomm20, Bltp3a, Dnai4, Elp2, Slc38a1, Fads1, Cggbp1, Fance,
Rrp8, Trp53rka, Rabep1, Tasor2, Actb, Nxpe5, Mrpl41, Sfr1, Rab33b, Lrba, Zmiz1, St7l, Tmem266, Arhgap33, Aebp2, Ctnnal1, Rabggtb, Lpar1, Synrg, Rtn3, Unc5a, Idi1, Dnai2, Cav1, Pdik1l,
Spats2, Epb41l4b, Cenpv, Cdkl1, Pak6, Tnks2, Zfp988, Slc2a8, Znrf3, Atg5, Coro2b, Plcb3, Prdx5, Map3k15, Acss2, Nr2c2, Igf2, Nkiras1, Prkar1b, Dand5, Ccdc6, Chd8, Exog, Nudc, Cdca2,
Zfp853, Rnpc3, Morn1, Mef2d, Cript, Plekhf2, Spata6l, Sf3a1, Zfp639, St3gal3, Vamp3, Dnajc11, Vps37d, Sertad4, Slc25a20, Spred3, Baiap2, Piezo1, Tmed5, Maip1, Rims2, Sod2, Asb1, Pxdc1, Npr2,
Endov, Orc4, Insr, Fam3c, Bicd1, Senp1, Akirin1, Nup205, Iffo1, Vdac2, Tmem25, Socs4, Morc2a, Rnf126, Hipk3, Tfam, Trim67, Rpl21, Rnf166, Spata2l, Tdrkh, Slc6a20a, Snx7, Ifrd1, Meis2,
Psme3, Gna13, Pygo2, Pcx, Qtman, Nav2, Begain, Wdr17, Exd1, Tcta, Mgat4a, Nckap5l, Kin, Ptpn1, Slk, Npc1, Camk2b, Kcna3, Pus7, Fgf22, Rnf24, Ppp1r35, Pdk1, Tbpl1, Acat1,
Inpp5k, Nploc4, Ecd, Etfrf1, R3hcc1l, Szt2, Plec, Cbx2, Dmgdh, Hs2st1, Large2, Adam32, Cmtr2, Ccnd3, Slc43a1, Pygo1, Pcdh7, Neil2, Zcchc24, Zdhhc17, Hsdl1, Dhx40, Gpr12, Guf1, Mcmbp,
Klc3, Fbxl14, Syt7, Spag4, Usp16, Drgx, Ube2e3, Gnptg, Ndc1, P2rx2, Rest, Mtg2, Ep400, Api5, Zfp219, Abcf1, Naa15, Znhit1, Rhobtb3, Catsper2, Qtrt1, Smad6, Plekha5, Rdm1, Fbxo25,
Tmem117, Grk6, Adgrl3, Stt3b, Cdca7, Akap1, Hid1, Gdpgp1, Sec16a, Gzf1, Fndc4, Fam76a, Dok5, Mmd, Hnrnpu, Lzts2, Ski, Chst13, Hey2, Cul1, Zdhhc21, Gm5447, Noxo1, Dipk1b, Zswim8,
Eif4b, Mbd2, Gsg1l, Tmsb10, Faap100, Map7d1, Rhou, Pld2, Rps6kc1, Peak1, Cyc1, Pik3cb, Plpp2, Nt5c1a, Cfap144, Prkab1, Selenof, Mllt10, Zfpm1, Rbbp4, Dcun1d4, Wbp4, Atp5pd, Pxdn, Slc35f5,
Slc5a5, Proser2, Flvcr1, Igsf3, Atad3a, Tedc2, Yeats2, Tsc2, Wdr75, Chrna7, Ptch2, Ccdc88c, Tcirg1, Sipa1l3, Orai3, Map1lc3b, Stag1, Ralbp1, Slc22a4, Ndufaf6, Gtf2e2, Golph3, Kdm3b, Calm1, Septin2,
Zfp384, Ank2, Snai3, Ccdc85b, Ube3a, Cux2, Paqr8, Acaca, Ank1, Entr1, Ccne2, Tox2, Hnrnpd, Ing2, Zfp142, Isg20, Gata2, Pdcd2, Dbf4, Ptch1, Rpa3, Snx3, Msl3, Ssh1, Dram2,
Bcar1, Ndufa2, Mmaa, Luc7l3, Med8, Dock8, Stx3, Spata19, Jchain, Mkks, Tlcd3a, Afg3l1, Morn2, Ccdc149, Lbr, Il17rd, Adprh, Zfp598, Mblac2, Zfp292, Kif2a, Gm10715, Sptlc2, Sez6, Rcbtb2,
Pdss1, Rab7, Rps19bp1, Magi2, Slc9a8, Ppp3cc, Fam169a, Tacc1, Sike1, Pxmp2, B3galt4, Znfx1, Gm10720, Hacd2, Nbeal1, Nrf1, Nae1, Chchd1, Areg, Rida, Pde6d, Rasa3, Boll, Cept1, Atxn7l2,
Fam241b, Pnpla2, Ubr1, Stc2, Gfer, Dync1h1, Jag2, Fkbp1b, Fmnl3, Dlgap2, Med31, Mknk2, Vwa8, Cpne5, Ap4b1, Exoc2, Zfp341, Dbn1, Gse1, Tmx4, C2cd5, Safb2, Slc12a8, Zkscan2, Rab3il1,
Polr2c, Plpp1, Rap1gap2, Cdc40, Or2ag16, Adh5, Aak1, Cog2, Rad50, Rnf187, Fbxo6, Tsnaxip1, Gnai2, Tmem245, Tm9sf3, Erbb2, Rad9b, Arfrp1, Klhl17, Tmem8b, Zfp865, Aars2, Cdh1, Asb6, Ppm1d,
Gm10718, Wdr25, Reep6, Kdm2b, Tbc1d10c, Ppp1r13b, Marchf2, Zfp148, Bsdc1, Rgcc, Ntmt1, Cibar1, Galnt18, Actr2, Fcmr, Oard1, B3galnt2, Gm10719, Tmem126b, Ighv8-5, Vstm2a, AU041133, Cdk7, Zfp277, Smim8,
Capn15, Habp4, Tmeff1, Fam131a, Arl4a, Ppm1g, Camkk1, Dram1, Cnksr2, Dag1, Zfp617, Ssr1, Trmt2a, Tmem39b, Fbxo38, Mknk1, Slc2a3, Macroh2a1, Ankrd9, Zfp688, Gpatch2, Nrm, Mtfp1, Or2ag2, Qser1,
Dph3, Herc1, Dock9, Mitf, Itgav, Snx30, Tsc22d2, Clstn1, Spink10, Nutf2, Crabp1, Sesn1, Tanc1, Ccm2, Gm43517, Fabp5, Ltv1, Sgms1, Ubp1, Zfp715, Rwdd2a, Ift46, Rfc4, Bnip2, Pla2g6,
Fbxl6, Phf20, Tnpo2, Gpam, Gadd45a, Tbc1d10b, Nopchap1, Pnpla8, Shank1, Lsm1, Tada1, Pde4b, Mroh1, Tmem168, E2f7, Zfp771, Crtc1, Irs1, Naglu, Cacna1g, Stard9, Slc26a6, Usf1, Thap4, Tgfb1,
Ggn, Clcn1, Med12l, Zbtb26, Efr3b, B3galt1, Bcar3, Slc12a6, Cited2, Spart, Syngr2, Unc5c, Prdm2, Slc35e1, Rer1, Nthl1, Ptov1, Mb21d2, Clic4, Gpx4, Akr1a1, Ntn4, Napa, Trappc8, Gart,
Hagh, Ptpru, 6330409D20Rik, Tet2, Rnf5, Slc25a10, Atp2b2, Cyb5b, Pip, Ift54, Cldn12, Qdpr, Ncf4, Lrrc56, Samd10, Bend4, Pik3cd, Lmtk3, Cdc20b, Uqcrh, Dhcr24, Stam2, Acad12, Rnf146, Ifrd2,
Afdn, Prss36, Parm1, Ipo7, Sptan1, Bpnt2, Usp22, Arhgap23, Dck, Cyb5r4, Chd9, Celsr3, Nsg1, Mbnl1, Lrrc10b, Wdr26, Tmem260, Fam131c, Kdg4, Ccdc106, Daxx, Dhrs11, Kctd10, Pnn, Ado,
Dhfr, Mia2, Rps13, Gnas, Or6a2, Mbd5, Gk, Npffr1, Rab39a, Ate1, Sec14l1, Dab1, Nipa2, Tnpo1, Fxn, Rab11fip4, Ninl, Bicdl1, Hibch, Ube2d1, Smad5, Ciao1, Mpped2, Itpa, Rmdn3,
Gm3411, Mllt11, Sec22c, Stard10, Lhx1, Btbd10, Pnpla7, Kcnd3, Nrcam, Pde5a, Erc2, Cdkn2a, H2-Eb2, Kat6a, Glb1l, Epha1, Drc1, Nfyb, Dguok, Man2a2, Vstm2b, Pdzd7, Ube2w, Ccdc134, Pkd1,
Vdac3, Speg, Ptp4a2, Sack1f, Eif4h, Rilpl1, Arhgap42, Sys1, Spns2, Fmn1, Kdm3a, Sprn, Sec24a, Arhgef4, Tango2, Zfp668, Rad21, Phactr1, Rell1, Gtf2i, Snx14, Agfg1, Ggps1, Phlda3, Zfp62,
Gtf3c5, Klhl35, Atxn2, Rrn3, Neu2, Sdc3, Arid1b, Man1a2, Paqr7, Atg101, Kcnq2, Mgat2, Rars2, Camta1, Ddhd1, Rnf214, Dtwd1, Pofut4, Tlk1, Ikbip, Prdm4, Cipc, Wdr3, Msrb2, Odf2,
Rpl36a, Cnot2, Obsl1, Metap1, Mdga2, Htra2, Atp6v1c1, Stk10, Slc39a13, Ube3c, Tmem54, Fyttd1, Plagl1, Rock1, Rps29, Whr1, Ubc, Mucl3, Bin1, Gyg1, Tamm41, Rffl, Zfas1, Acot7, Usp33,
Pign, Sipa1l1, Dock3, Tfdp2, Fbxl8, Wrnip1, Rpl13, Ogfrl1, Ppib, Trpc4ap, Tatdn3, Epb41l1, Nus1, Bms1, Ncbp3, Nup188, Il4i1, Syne2, Chmp5, Nr2f6, Dync1li1, Gcc2, Cox20, Zbtb6, Sema4c,
Slf1, Dcaf10, 4933408J17Rik, Myo18a, Faah, Rgma, St6galnac3, Septin11, Apbb1, Anln, Shoc2, Dll3, Mrpl33, Tnfrsf11a, Snx8, Fech, Tradd, Mtfr1, Adam10, Elavl1, Oxr1, Sdf2l1, Pcnx3, Nr2c1, Kcng2,
Caprin1, H2az1, Nfib, Kdm5b, Dimt1, Ankrd37, Klhl29, Stk32c, Arhgef10, Sirt3, Frat1, Atad2b, Cisd3, 4833439L19Rik, Syt15, Hdac5, Epm2a, Naa50, Crot, Ctxn1, Swt1, Spryd7, Prkag2, Tsen34, Nek4,
Kpna3, Rps20, Kitl, Pias1, Ephb3, Mrto4, Timm13, Capza1, Myh9, Jmjd7, Lims1, Nrip3, Lysmd2, Zdhhc20, Gtf2f2, Lap3, Rufy3, Hmgn3, Cacnb2, Fam221b, Fam81a, Gpr156, Irf2bp2, Sele, Ttc4,
Styxl1, Zfp568, Upf1, Ly6h, Lonrf3, Gbe1, Gm20431, Commd3, A130057D12Rik, Tab2, Slc16a9, Cbfa2t2, Klhdc2, Msl1, Skor1, Rapgef1, Sntb2, Rbks, Ptpn12, Ubtd2, Foxj3, Dact1, Snapin, Tor2a, Slc30a3,
Socs5, Nemp2, Ahdc1, Cdk9, Sclt1, Nfic, Pcca, Slc35f3, Slc6a2, Akap9, Angel2, Eya1, Myl6b, Auts2, Rabgef1, Col5a1, Mrpl45, Xpnpep3, Cdh4, Mphosph10, Abcd3, Tmf1, Fam20c, Ints1, Orai1,
Ywhaq, Enox1, Emc1, Pdia5, Uba52, Srd5a1, Gkap1, Ccsap, Prom2, C1ql1, Slc49a4, Slc25a33, Trrap, Cdca4, Kcnj6, Dek, Tmbim4, Eif4e, Pdpk1, Arid4b, Zc3h7a, H60b, Dmxl1, Fbxo28, Fdft1,
Pea15a, Arhgap29, Irx2, Kash5, Ppp1r13l, Supt5, Fgf9, Prdm6, Ggh, Cep70, Tnk2, Pstpip2, Mif4gd, Ncln, Mcm3ap, Mn1, Ubiad1, Mov10, Ttl, Carmil1, Pou6f1, Slc35h1, Lrrc42, Arf5, Dclre1b,
Saxo6, Sort1, Pole, Spdya, Pdzrn3, Cyb5rl, Cbx7, Dhps, Rnmt, Rnf31, Pogk, Taf6l, Isca1, Edc4, Elac1, Mtx2, Grk2, Gtf2a2, Cldnd1, Fbxl19, Dyrk1a, Cilk1, Kctd7, Pitpnm1, Arfgef2,
Gins1, Txndc5, Atp6v1a, Ube2j1, Dusp22, Ccnk, Ctu2, N4bp3, Chka, Psma4, Mob1b, Ptgfrn, Sulf2, Hcn2, Glis1, Tpk1, Rft1, Sema4b, Tle2, Slc5a3, Acp7, Gm5475, Hlcs, Kif16b, Hsf1,
Tpd52l1, Bard1, Map3k12, Klhdc1, Tubgcp2, Adad1, Lrrc8b, Pip5k1b, Hmg20a, Wwox, Sh3bgrl3, Cpsf2, Usf2, Ube2q2, Thra, Ddx19b, Nol4l, Mphosph8, Reep5, Rasl11b, Ppp2r5e, Smpd4, Psmg2, Gm21985, Gnao1,
Unk, Sgpl1, Gdf7, Hnrnpa3, Ube2z, Sephs1, Tent2, Paip1, Jtb, Napepld, Nek11, Taf3, Rtca, Nckap1, Siah1a, Hexd, Tmem275, Bag4, Cbx5, Mapkap1, Tsnax, Lekr1, Cox4i1, Rock2, Rab14,
Ift20, Stkld1, Efemp2, Fchsd2, Adamts1, Gm2a, Mical2, Fancg, Mrnip, Ccser2, Rasd2, Zfp276, Elob, Derl1, Qrich1, Limk2, Nudt16, Ppp2r2d, Phf14, Pcmt1, Hnrnpr, Tox4, Ahcyl1, Gtf2a1, Kcnb1,
Maf1, Chfr, Bri3bp, Wnt11, Eogt, Cep120, Atrn, Srcap, Espl1, Tex10, Ccnj, Sema3c, Nsun7, Arhgef10l, Abhd8, Mxd4, Ints12, Clstn3, Fhip2a, Prpf3, Gatad1, Adgrl1, Ndufaf8, Trim36, Nbea,
Ivns1abp, Atl3, Bloc1s1, Sorcs1, Fam217b, Agfg2, Scarb1, Prmt9, Rps19, B4galt4, Otud7b, Srf, Gnb1, Krit1, Pax2, A930004D18Rik, Elapor2, Pdxdc1, Syce2, Ctsa, Dennd11, Dnajc13, Rps15, Mlf2, Sowahc,
Ppp1r16b, Fam149b, Sar1b, Nmrk1, Mtdh, Gng10, Slc35a1, Sarm1, Usp28, Qki, Cox17, Mief1, Dop1b, Mpo, D930020B18Rik, Rhob, Ttyh1, Chpt1, Uvrag, Gtpbp4, Cenpb, Hipk1, Marveld2, Fbxo17, Zmynd12,
Epha5, Pik3ca, Pxn, Pcgf5, Sacm1l, Mapre3, Cryz, Zfpm2, Pou4f3, Ipo5, Smg1, Phyhipl, Dux, Pld3, Foxl1, Sp2, Coa8, Thap7, Tlk2, Copg2, Atad2, B4galt2, Keap1, Sobp, Rara,
Usp19, Gnb2, Pex5, Cep164, Lrp6, Ccdc112, Ttc17, Tmem203, Col16a1, Septin7, Zfp768, Marchf11, Hsp90aa1, Lemd1, Pcyox1l, Sec62, Egr2, Elmod1, Pard3, Srd5a3, Iqch, Chp1, Brap, Sms, Kcnj11,
Zc3h6, Jak2, Pole4, Glb1l2, Mfng, Gan, Tmed1, Brd2, Snap23, Ak4, Wdr53, Pank3, Tmtc3, Slc7a4, Safb, Crat, Zfp623, Lars2, Tapt1, Dusp12, Radil, Ckap5, Med17, Gm9758, Smim14,
Tesk1, Atosb, B4gat1, Trappc2l, Rab26, Mettl5, Serinc2, Tspan18, Tcf7l2, Tbc1d9b, Tigd2, Trim7, Ccdc137, Acads, Fam234a, Lcor, Fra10ac1, Gcnt4, Sec24b, Ddx39a, Fbxo43, Cs, Fbxl4, Ube3b, Ptp4a1,
Smim29, Ncam2, Mixl1, Capn2, Ift25, Bmpr1a, Mgme1, Ripor2, Nptxr, Dbndd1, Bbs12, Zfp800, Cacna2d1, Ehd4, Lsm14b, Rpap2, Trank1, Csf1, Son, Ttll4, Rps21, Ebpl, Zdhhc12, Derpc, Rptor,
Xpot, Edem3, Ctnnd2, Jmjd6, Zfp638, Snx11, Hexim2, Dnajb6, Mapk8, Iba57, Gprin1, Nlk, Serpini1, Paf1, Brd4, Dusp15, Mapkapk5, Slc39a11, Afg3l2, Miga1, Syngap1, Rubcn, Usp35, Lcorl, Klhdc10,
Pam, Itpr2, Aasdh, Kcnk6, Prrt3, Kctd13, Rtn4, Irf9, Fbxl2, Arhgef11, Ehbp1, Pwwp3a, Kiaa0895, Fgf17, Spast, Riox2, Skp1, Pabpc1, Stk25, Lsm8, Sox7, Cox5b-ps, Coil, Arsa, Add3,
Slc25a39, Cpxm2, Wiz, Klf3, Mcee, Lrrk1, Kpna1, Nog, Stxbp5l, Polrmt, Kansl1, Sema3e, Atmin, Bcs1l, Toe1, Thoc3, Marchf10, Btg2, Degs1, Wdfy3, Immt, Dusp8, Snrpa1, Ldb1, Gabrd,
Mtnap1, Mapk1ip1, Polr1d, Trappc11, Adarb2, Nt5c3, Phf23, Zcchc2, E2f8, Tsn, Trabd, Atp1b3, Fam110b, Ehmt2, Fmn2, Naaa, Tjp1, Raf1, Rbck1, Xpo6, Nbeal2, Polr1c, Pierce2, Dennd5a, Ndc80,
Otud4, Kbtbd2, Cdk19, Selenos, Atp6v1h, Triobp, Ubr3, Fbxo31, Mamstr, Slc60a2b, Egr1, Ssbp3, Cltb, Spata31d1e, Arhgap24, Tshz3, Tmod1, Kiaa0100, Gnaq, Scml4, Zbtb8b, Lpgat1, Frs2, Ctnnb1, Eda,
E130114P18Rik, Ldlrad3, Ube2g1, Arhgap26, Map4k3, Tomm22, Fign, Prkca, Txnl4b, Ubald2, Iqcb1, Clmn, Pnkd, Dapk1, Slc6a6, Antkmt, Entpd7, 4930535I16Rik, Gpr137, Dnaja4, 9430015G10Rik, Lsm11, Tmem161b, Scaf8, Mctp1,
Fbxl3, Wdr5, Wbp11, Tmem120b, Vapa, Lacc1, Ankib1, Zdhhc5, Sema6d, Kalrn, Spdye4b, Rabgap1l, Rhot1, Patj, Dnaaf1, Ro60, Crtc2, Nrip1, Npat, Garem1, Vamp4, Kcnj16, Tdg, Reep3, Atp2b1,
Tmem192, Fmnl2, Cox19, Satb1, Cdkl3, Polr2e, Ntan1, Dap3, Prpsap1, Ostm1, Gspt1, Ttc13, Zbtb18, Dhx35, Comtd1, Crebzf, Kbtbd12, Prrt1, Cyb5d2, Usp34, Tor1aip2, Matr3, Cyth1, Gde1, Oxsm,
Hyou1, Iscu, Esrrg, Tmem87b, Cltc, Acvr2a, Tada2a, Sertad2, Ppp1r3d, Thap12, Mapk13, Mks1, Mtco1, Rab22a, Rims1, Arhgef1, Cpe, Fahd1, Armh3, Ttc41, P4hb, Napb, Mtmr3, Sav1, Ap5s1,
Nrtn, Zbtb16, Rpl7, Polr3gl, Mpnd, Cyhr1, Unc5b, Gnal, Smpd1, Dele1, Scyl1, Nim1k, Sfxn3, Plekhg4, Fermt2, Tsr3, Ice1, Usp53, Vopp1, Ankrd13b, Mapk12, Vps54, Wapl, Itpr1, Rnf157,
Vac14, Nabp2, Ube2f, Sv2c, Actr3, Tmem268, Dnajc8, Rxrb, Enpp4, Hs3st4, Cys1, Cnot12, Lrfn4, Carmil3, Msmo1, Setd6, Smad2, Camk2d, Nhlrc3, Opn3, Dda1, Ap5b1, 6430550D23Rik, Pitpnc1, Zfp513,
Ywhab, Lrrc58, Naa60, Prrc2c, Cdc42bpb, Cdyl, Strbp, Cnr1, Tspan4
